Set: concentrative
Species: Homo sapiens
Database: Harmonizome dataset GeneRIF Biological Term Annotations
Set type: biological term
Association: gene-biological term associations from literature-supported statements describing functions of genes
Measurement: association by literature curation

Genes (9):
SLC1A4, CD38, SLC28A3, SLC28A2, SLC29A2, SLC29A1, SLC6A1, SLC23A2, SEC24D
